# LINC02791

Organism: Homo sapiens
Source: Enrichr library lncHUB lncRNA Co-Expression
Set type: genes whose expression correlates most with the named gene across public RNA-seq samples
Resource: https://amp.pharm.mssm.edu/lnchub/

Genes (100):
ADAM30, CCT8L2, IFNA4, UBQLN3, IFNW1, PPP3R2, SPATA3, USP17L28, SUN5, USP17L25, OR8B12, USP17L21, PRKACG, USP17L20, OR10Z1, PRM3, OR51M1, DNAJB8, POM121L12, OR8H3, OR5P2, PRM2, OR8J3, C16orf78, BPIFA3,
PHF7, CMTM2, CCDC42, PGK2, OR51F2, IQCF3, SPPL2C, TEX38, USP17L22, FAM24A, PDHA2, OR11H1, ZIM3, USP17L18, CIMIP4, ACTL9, GARIN3, SCP2D1, CCDC70, IRGC, ODF1, PRR30, ANKRD7, TEX51, PRM1,
ZPBP, USP17L26, SPEM1, CAPZA3, TAS2R39, OR1S2, GK2, CCL17, SPEM2, OR51V1, KIF2B, OR10C1, BOD1L2, ZNRF4, P3R3URF, OR6K6, IQCF2, CCDC195, SEPTIN12, CIMAP1A, C16orf82, OR4X1, ACTRT2, USP17L27, C10orf53,
LELP1, TEX44, ACSBG2, USP17L5, ZCCHC13, H1-7, ALG13, C10orf62, USP17L19, CETN1, FCER2, TPD52L3, RTL8A, FAM236C, ACTL7B, OR1S1, TNP2, SPATA31E1, OR11H12, OR8H2, OR6Q1, USP17L23, HMGB4, OR8U3, ACTL7A
